cervical epithelial cell
Homo sapiens, Harmonizome dataset TISSUES Text-mining Tissue Protein Expression Evidence Scores

Set type: tissue
Association: protein-tissue associations from automated text-mining of biomedical literature
Measurement: association by text-mining

Genes (121):
WDR59, CCHCR1, ATAD2, NMD3, P2RX7, SLC12A7, LDHD, OR2AG1, TP53, RNGTT, SLC12A6, IRAG2, WWP2, SERPINB4, ATP13A1, GOLIM4, ZNF350, DEFA4, FTSJ1, SLPI, PTGER4, C12orf57, NDUFA13, LMX1B, TCL1A,
SPAG1, HMGN2, MCM6, TLR7, ZFYVE9, DEFA3, ORAI1, COPA, CDKN2A, TRHDE, TLR3, MCM5, DDX47, REXO1L1P, VPS11, DEDD, STIM1, FGF7, EPS8, NPY1R, LGALS7B, MSRA, IGFBP3, GYPC, ESD,
TWIST2, SIAH1, TGFB1, PGLYRP1, AREG, CD248, PRDX3, LMX1A, RRAS, KLK8, CRYGD, DAXX, ACAT1, STMN1, CDH1, HRAS, CASP10, MKI67, PTGS2, CD46, ST14, CXCL8, KLK7, RFC2, TRADD,
KRT4, EZR, TNFRSF12A, GP5, IL1A, HDAC6, CYP2D6, IVL, GAPDH, MTDH, KRT14, CSNK2A1, CD55, CASP3, CXCR4, ANXA4, CCR4, ISG15, CD59, PTGS1, IRAK1, PCNA, IL1B, GRPR, SERPIND1,
MYO5A, STAT2, GOLPH3, SIX1, RARB, TLR8, NOD1, MMP25, HNRNPDL, MCM7, ABCB11, KAT2B, IGF1R, SNAP23, IGF1, RB1, DEFB4A, EPHX1, RBP1, HNRNPC, CARD17P
